# SRP68

Organism: Homo sapiens
Source: Harmonizome dataset NURSA Protein-Protein Interactions
Set type: interacting protein
Association: protein-protein associations by co-occurrence of proteins in complexes recovered using IP-MS
Measurement: protein complex by immuno-precipitation followed by mass spectrometry

signal recognition particle 68kDa. This gene encodes a subunit of the signal recognition particle (SRP). The SRP is a ribonucleoprotein complex that transports secreted and membrane proteins to the endoplasmic reticulum for processing. The complex includes a 7S RNA and six protein subunits. The encoded protein is the 68kDa component of the SRP, and forms a heterodimer with the 72kDa subunit that is required for SRP function. Alternatively spliced transcript variants encoding multiple isoforms have been observed for this gene, and three pseudogenes of this gene are located within the Smith-Magenis syndrome region on chromosome 17. [provided by RefSeq, May 2012] (NCBI Entrez Gene Database, 6730)

Genes (1):
RAD21

Link: http://www.ncbi.nlm.nih.gov/gene/6730
